# FOXA2 19822575 CHIPSEQ HEPG2 HUMAN

Organism: Homo sapiens
Source: ChEA3, literature ChIP-seq library
Content: genes bound by the factor in one published ChIP-seq study

Putative targets (2819):
A1CF, A2M, AADACL4, AARS1, AASDH, ABAT, ABCA1, ABCA5, ABCB1, ABCB4, ABCC1, ABCC11, ABCC2, ABCC3, ABCC4, ABCC6, ABCC8, ABCD3, ABCF2, ABCG2, ABCG5, ABHD12, ABHD12B, ABHD13, ABHD17B,
ABHD2, ABHD8, ABLIM1, ABLIM2, ABT1, ABTB3, ACACA, ACADSB, ACAP3, ACBD7, ACER3, ACKR2, ACLY, ACOT12, ACOT6, ACOT7, ACOT8, ACOX1, ACOXL, ACP1, ACP2, ACSF2, ACSL1, ACSL3, ACSL4,
ACSL5, ACSL6, ACSM1, ACSS1, ACTN4, ACY3, ACYP2, ADAM2, ADAM21, ADAM22, ADAMTS16, ADAMTS19, ADAMTSL3, ADAP2, ADARB2, ADCY1, ADCY10, ADCY4, ADCY5, ADCY7, ADD1, ADD3, ADGRG3, ADGRG6, ADGRG7,
ADGRL2, ADGRL3, ADGRV1, ADIPOR2, ADK, ADNP, ADNP2, ADRA1D, ADSS1, AFAP1, AFDN, AFF1, AFF3, AFG2A, AFG3L2, AFP, AGAP1, AGBL5, AGFG1, AGO2, AGPAT3, AGPAT4, AGPAT5, AGPS, AGTR1,
AHCY, AHCYL1, AHDC1, AHNAK, AHSG, AIG1, AIMP1, AJUBA, AK2, AK3, AK5, AK7, AKAP1, AKAP12, AKAP13, AKAP19, AKAP6, AKAP9, AKIRIN1, AKR1C2, AKR1D1, AKT2, AKT3, ALAS1, ALCAM,
ALDH18A1, ALDH3A1, ALDH3A2, ALDH5A1, ALDH6A1, ALG11, ALG14, ALG9, ALLC, ALPK2, ALS2, AMBP, AMBRA1, AMD1, AMDHD1, AMDHD2, ANAPC1, ANAPC5, ANG, ANGPTL4, ANK2, ANK3, ANKH, ANKRD1, ANKRD29,
ANKRD39, ANKRD44, ANKRD54, ANKRD55, ANKRD6, ANKS1A, ANO10, ANP32A, ANPEP, ANTXR1, ANXA2, ANXA4, ANXA5, ANXA7, AOX1, AP1G2, AP4S1, APBB2, APLP2, APOA1, APOA2, APOA4, APOB, APOH, APOLD1,
APOO, ARAP2, ARB2A, ARFGEF2, ARFGEF3, ARHGAP1, ARHGAP12, ARHGAP15, ARHGAP17, ARHGAP18, ARHGAP26, ARHGAP35, ARHGAP5, ARHGEF1, ARHGEF10L, ARHGEF18, ARHGEF2, ARHGEF26, ARHGEF28, ARHGEF3, ARID1A, ARID1B, ARID3A, ARID4A, ARID4B,
ARID5B, ARIH1, ARL15, ARL3, ARL4D, ARL5A, ARMC2, ARNT2, ARRB1, ARRB2, ARRDC2, ARSB, ARSG, ASAH2, ASAP2, ASAP3, ASB1, ASB13, ASIP, ASPSCR1, ASXL1, ASXL2, ATAD2, ATE1, ATF2,
ATF6, ATF7, ATF7IP2, ATG2A, ATG4B, ATG4C, ATG7, ATL2, ATP11A, ATP12A, ATP13A3, ATP2B1, ATP6V0D1, ATP6V0E1, ATP7B, ATP8B1, ATP8B2, ATP8B4, ATP9A, ATPSCKMT, ATRN, ATXN1, ATXN10, AURKB, AUTS2,
AXIN1, AXIN2, B3GALT1, B3GALT4, B4GALT1, B4GALT2, BAAT, BACE1, BACH2, BAG6, BAHCC1, BANF2, BANK1, BAZ1A, BBOX1, BBX, BCAR3, BCAS1, BCAS3, BCAS4, BCL11A, BCL2, BCL2L1, BCL2L10, BCL6,
BCL9, BCO1, BCOR, BCR, BDH1, BDP1, BET1L, BFSP1, BHLHE40, BICC1, BICRA, BICRAL, BIRC6, BIVM, BLTP3B, BLVRA, BMF, BMP7, BMPR1B, BMPR2, BNC2, BNIP3, BOK, BORCS5, BPHL,
BPIFB2, BRCA1, BRCA2, BRD2, BRD3, BRD7, BRD9, BRMS1, BRPF3, BTBD16, BTBD8, BTN2A2, BTN3A2, BTRC, BUB1B, C1QTNF3, C2, C3, C4BPA, C4BPB, C8B, C9, CA1, CA14, CA8,
CAB39, CABLES1, CACHD1, CACNA1E, CACNA1H, CACNA2D2, CACNA2D3, CACNB4, CACNG4, CADM1, CALD1, CALHM4, CALML3, CAMK1D, CAMK2G, CAMTA1, CAP1, CAPG, CAPN10, CAPN11, CAPN13, CAPN2, CAPN5, CAPRIN2, CAPZB,
CARD16, CARF, CARHSP1, CARMIL3, CASD1, CASKIN2, CASP10, CASP5, CASTOR3P, CASZ1, CATSPERT, CAVIN1, CBFA2T2, CBFA2T3, CBLC, CBLL1, CBLN3, CBR3, CBX4, CBX7, CBX8, CCBE1, CCDC102A, CCDC102B, CCDC12,
CCDC142, CCDC148, CCDC150, CCDC152, CCDC30, CCDC40, CCDC42, CCDC43, CCDC57, CCDC60, CCDC83, CCDC86, CCDC91, CCDC93, CCL16, CCL20, CCM2, CCN2, CCN5, CCNB1IP1, CCND1, CCNE2, CCNL2, CCR6, CCSER2,
CD109, CD14, CD28, CD302, CD36, CD3E, CD44, CD99, CDAN1, CDC14A, CDC14B, CDC23, CDC25C, CDC27, CDC37L1, CDC42BPG, CDC42EP2, CDC50A, CDC6, CDCA2, CDH1, CDH15, CDH18, CDH2, CDH23,
CDH4, CDK15, CDK19, CDK3, CDK5RAP1, CDK5RAP2, CDK6, CDKAL1, CDKL4, CDKN1A, CDKN2AIP, CDR2, CDS2, CDYL, CEACAM16, CEBPB, CEBPZ, CELF2, CELSR2, CEMIP, CEMIP2, CENATAC, CEP135, CEP250, CEP68,
CERS2, CERS6, CFAP74, CFLAR, CGA, CGNL1, CHAC1, CHCHD10, CHD6, CHD7, CHD9, CHDH, CHEK2, CHI3L2, CHKA, CHL1, CHMP3, CHMP4B, CHN2, CHPF, CHPT1, CHRDL2, CHST12, CHST15, CHST3,
CHST9, CIAO2A, CIB4, CIDEB, CIITA, CITED2, CKAP2L, CLASP1, CLASRP, CLDN1, CLDN14, CLDN15, CLDN3, CLEC10A, CLEC16A, CLIC4, CLIP1, CLK4, CLPB, CLPTM1L, CLPX, CLSTN2, CLU, CMIP, CMKLR1,
CMPK2, CMTM8, CNGB1, CNKSR3, CNNM1, CNNM2, CNNM3, CNNM4, CNOT12, CNOT6L, CNPY3, CNRIP1, CNTRL, COA3, COBLL1, COCH, COG1, COL18A1, COL4A4, COL5A2, COL9A1, COL9A3, COLCA1, COLEC11, COMMD3,
COMP, COPE, COQ8A, CORIN, CORO1C, CORO7, COX17, CP, CPA1, CPB2, CPD, CPE, CPEB3, CPEB4, CPLX2, CPN1, CPNE1, CPNE5, CPNE8, CPOX, CPPED1, CPQ, CPS1, CPSF4L, CPT1A,
CR1, CRADD, CRCP, CREB3L1, CREB3L2, CREB3L3, CREBL2, CREBZF, CRIM1, CRISPLD2, CRK, CRTAC1, CRY2, CRYBA2, CRYGC, CRYL1, CRYM, CSAD, CSF3R, CSGALNACT1, CSK, CSMD1, CSMD2, CSPP1, CSRP1,
CSTL1, CTDSP1, CTDSP2, CTIF, CTNNA3, CTNNBIP1, CTNNBL1, CTNND1, CTNND2, CTSB, CTSH, CTSL, CTSZ, CUEDC1, CUL3, CUL4A, CUTC, CUX1, CWC27, CWF19L2, CXADR, CXCL17, CXCL2, CXXC5, CYFIP2,
CYGB, CYP19A1, CYP27A1, CYP3A43, CYP3A5, CYP4F11, CYP4F12, CYP4F3, CYTH1, CYTH3, DAAM1, DAAM2, DAB1, DAD1, DAGLA, DAPK1, DAPK3, DBNL, DCAF11, DCAF7, DCAF8, DCBLD1, DCC, DCDC2, DCUN1D3,
DDI2, DDIT4, DDR1, DEAF1, DEFB124, DEK, DENND11, DENND1A, DENND2B, DENND4A, DENND4B, DENND5B, DEPDC1B, DEPTOR, DGAT2, DGKE, DGKI, DHCR24, DHRS2, DHRS3, DHRS4, DHRSX, DHX16, DHX32, DHX40,
DHX58, DHX8, DIP2A, DIP2B, DIP2C, DIPK1A, DIS3L2, DISC1, DIXDC1, DKK1, DKK3, DLC1, DLG1, DLG2, DLG5, DLGAP1, DLGAP4, DLL1, DMGDH, DMPK, DNAH3, DNAH9, DNAI1, DNAJB13, DNAJC12,
DNASE1L3, DNM3, DNMBP, DNMT3B, DNTTIP1, DOCK4, DOCK5, DOCK6, DOCK7, DOK2, DOK6, DOP1B, DOT1L, DPF3, DPH5, DPH6, DPP6, DRC10, DRC7, DRC8, DRG1, DSCAML1, DSG2, DSG4, DSP,
DST, DTNB, DTNBP1, DTX1, DUS2, DUSP10, DUSP11, DUSP13B, DUSP16, DUSP22, DUSP3, DUSP6, DYNC1I2, DYNC1LI1, DYNLRB1, E4F1, EAPP, EARS2, EBF3, EBF4, ECE1, ECH1, ECHDC1, ECHDC3, ECT2,
EDARADD, EDEM3, EDIL3, EDN1, EDNRA, EEF2K, EEIG1, EEPD1, EFCAB3, EFL1, EFNA1, EFNB1, EGLN1, EHBP1, EI24, EIF2AK3, EIF2B3, EIF2S2, EIF4A1, EIF4E, EIPR1, ELAPOR1, ELF2, ELK4, ELL,
ELL2, ELMO1, ELOF1, ELOVL2, ELOVL5, ELOVL6, ELP1, ELP4, EMC1, EMC9, EML4, EMP2, ENO1, ENPP1, ENPP2, ENPP6, ENTPD1, ENTPD2, EPB41, EPB41L1, EPB41L2, EPB41L4B, EPB41L5, EPC2, EPHA1,
EPHA2, EPHB4, EPN3, EPS15, EPS15L1, ERBB2, ERBB3, ERBB4, ERC1, ERCC6, ERCC8, ERGIC1, ERGIC3, ERI2, ERI3, ERICH1, ERLIN1, ERN1, ERO1A, ESR1, ESRP2, ESRRG, ESYT1, ETFB, ETS2,
ETV4, ETV5, ETV6, EVA1A, EVI5, EVL, EXOC4, EXOC6, EXOC6B, EXOC7, EXOSC2, EXPH5, EXT1, EXTL1, EYA2, EZH1, EZR, F10, F2, F5, F7, FABP1, FADS3, FAF1, FAM107B,
FAM110B, FAM114A1, FAM135B, FAM13C, FAM149A, FAM169A, FAM171A1, FAM177A1, FAM184A, FAM228A, FAM3B, FAM50B, FAM53A, FAM53B, FANCC, FANK1, FARP1, FARP2, FARS2, FASN, FAT3, FBLN1, FBLN7, FBN3, FBP1,
FBXL17, FBXL18, FBXL4, FBXO17, FBXO25, FBXO31, FBXO41, FBXW2, FBXW7, FCER1G, FCHO1, FCHO2, FCHSD2, FCRLA, FDFT1, FEM1B, FER1L5, FERMT2, FETUB, FEZF1, FGA, FGB, FGD2, FGD4, FGF1,
FGF19, FGF9, FGFR2, FGG, FGGY, FGL1, FGR, FHAD1, FHDC1, FHIT, FIBCD1, FIGN, FILIP1L, FIP1L1, FKBP6, FLI1, FLNB, FLYWCH2, FMNL2, FN1, FN3K, FNDC3B, FNDC7, FNIP2, FOCAD,
FOXA1, FOXA2, FOXC1, FOXJ1, FOXJ3, FOXK1, FOXK2, FOXN2, FOXN3, FOXN4, FOXP1, FOXP2, FOXP4, FOXQ1, FRAS1, FRAT1, FRK, FRMD3, FRMD4A, FRRS1, FRY, FRYL, FST, FSTL4, FTH1,
FTO, FURIN, FUT8, FYN, FZD5, G2E3, G6PC1, G6PC3, GAB1, GAB2, GABPB1, GABRR3, GAK, GALNT10, GALNT13, GALNT17, GAMT, GANAB, GANC, GAPVD1, GARNL3, GAS2, GATA4, GATA6, GATM,
GBE1, GBF1, GBP6, GCG, GCNT2, GDF15, GDI2, GFOD1, GFRA4, GGA3, GGCX, GGT1, GJA3, GLI2, GLI3, GLIS1, GLIS3, GLO1, GLTP, GLUD1, GMDS, GNA12, GNA13, GNAI1, GNAO1,
GNAQ, GNAT1, GNG4, GNG7, GNL1, GOLGA1, GOLGA7B, GOLGB1, GOLM1, GOLT1A, GORASP2, GOT1, GOT2, GP9, GPATCH1, GPC6, GPR108, GPR157, GPR39, GPSM2, GPX2, GRAMD1A, GRAMD1B, GRAMD4, GRB2,
GREB1, GRID2, GRIFIN, GRIN2A, GRIN3A, GRK2, GRK4, GRK5, GSAP, GSDMB, GSN, GSS, GSTO1, GSTO2, GSTP1, GTF2E2, GTF2H5, GTF2I, GTF3C2, GTSF1L, GUCA1B, GXYLT2, GYG1, GZF1, GZMH,
H2AC17, H2BC11, H2BC13, H2BC5, H3C7, H4C12, H4C3, H4C8, HABP2, HABP4, HACD2, HACL1, HADHB, HAGH, HAPLN3, HAVCR1, HBP1, HCG27, HDAC1, HDAC11, HDAC4, HDLBP, HECTD1, HECW1, HEG1,
HELZ, HERPUD1, HES1, HEXIM2, HEY2, HFM1, HIBADH, HIF1A, HIP1, HIPK1, HIPK2, HIVEP2, HK1, HK2, HLCS, HLF, HM13, HMGCL, HMGCR, HMGCS2, HMGN4, HNF1A, HNF1B, HNF4A, HNMT,
HNRNPF, HNRNPLL, HNRNPM, HNRNPUL1, HOMER2, HOOK1, HOOK2, HOOK3, HOXD1, HPCAL1, HPD, HPGDS, HPS4, HPSE2, HPX, HS1BP3, HS2ST1, HS3ST3B1, HS6ST2, HSD17B11, HSD17B2, HSF2BP, HSP90AA1, HSP90AB1, HSPA12B,
HSPA4, HSPA9, HSPG2, HTATSF1, HTR3B, HTRA2, HTT, HUNK, HYCC2, HYDIN, ICAM4, ICOSLG, ID1, ID3, IDH3B, IDI1, IER3, IFIT1B, IFRD2, IFT172, IFT20, IFT52, IFT54, IGDCC3, IGF1R,
IGF2BP1, IGF2BP3, IGF2R, IGFALS, IGFBP1, IGFBP4, IGFBP5, IGFBP7, IL15RA, IL17RC, IL17RE, IL17REL, IL1R1, IL1RAP, IL1RAPL1, IL1RAPL2, IL4R, IL6R, ILF3, IMPA2, ING2, ING4, INHA, INHBC, INO80,
INO80C, INPP1, INPP4A, INPP4B, INPP5A, INPP5B, INPP5F, INPP5J, INSIG2, INSR, INTS1, INTS3, INTS6, IPPK, IQCK, IQGAP1, IQGAP2, IQSEC1, IRAK2, IRF2, IRF2BP2, IRF9, IRS1, ISG20, ISM2,
ITGA10, ITGA11, ITGA2, ITGA3, ITGA6, ITGB3, ITGB5, ITGB6, ITIH2, ITM2C, ITPA, ITPKA, ITPR1, ITPR2, ITPRID2, ITPRIPL2, ITSN1, JADE2, JADE3, JAG1, JAK1, JAKMIP1, JAKMIP2, JAML, JCHAIN,
JPH1, JPH2, JPT2, JUNB, JUP, KALRN, KANK1, KANK4, KARS1, KAT6A, KAT6B, KATNAL2, KATNIP, KAZN, KCNB2, KCNC1, KCND3, KCNE3, KCNH1, KCNH7, KCNIP4, KCNJ11, KCNJ16, KCNK3, KCNMA1,
KCNQ1, KCNT2, KCTD1, KCTD3, KCTD7, KDM1A, KDM2B, KDM3A, KDM4B, KDM4C, KHK, KIAA0319L, KIAA1217, KIAA1958, KIF13A, KIF16B, KIF1B, KIF25, KIF3B, KIF3C, KIF5A, KIF5B, KIF9, KIFC3, KIN,
KIZ, KLB, KLC2, KLF12, KLF16, KLF3, KLF5, KLF6, KLF7, KLHDC1, KLHDC10, KLHDC2, KLHL23, KLHL35, KLHL5, KLRK1, KMT2E, KPNA2, KPNA3, KPNA6, KREMEN1, KRT18, KRT39, KRT7, KRTAP3-1,
KTN1, KYAT1, L2HGDH, LAMA3, LAMB4, LARGE1, LARP1, LASP1, LCLAT1, LCMT1, LCOR, LCORL, LCP1, LDHD, LDLR, LEO1, LEPR, LGALS14, LGALS8, LGR4, LGR5, LGR6, LHFPL2, LHPP, LHX4,
LIFR, LIG4, LIMA1, LIMD1, LIMK2, LIN28B, LINC00173, LINGO2, LIPA, LIPC, LITAF, LLGL2, LMF1, LMNA, LMX1A, LNPEP, LNX1, LOXL2, LOXL4, LPIN1, LPIN2, LPP, LPXN, LRBA, LRCH1,
LRCH3, LRIG1, LRP1, LRP10, LRP11, LRP5, LRPPRC, LRRC1, LRRC20, LRRC25, LRRC27, LRRC28, LRRC3, LRRC32, LRRC42, LRRC69, LRRC8D, LRRFIP1, LRRK1, LSAMP, LSM4, LSR, LTBP3, LUC7L3, LY75,
LYPD6B, LYRM4, LYZ, LZIC, MACC1, MACF1, MACROD1, MACROD2, MACROH2A2, MAD1L1, MAFK, MAGI2, MAGI3, MAL2, MAMDC2, MAML2, MAML3, MAN1A1, MAN2A1, MAN2C1, MANBA, MANSC1, MAP2, MAP2K5, MAP3K20,
MAP3K4, MAP4K3, MAP4K4, MAP4K5, MAPK10, MAPK14, MAPK9, MAPKAP1, MAPT, MARF1, MARK4, MAST2, MAST4, MAT1A, MATN3, MAZ, MBL2, MBNL2, MBP, MCHR1, MCL1, MCM9, ME2, ME3, MECR,
MED1, MED13L, MED23, MED27, MEF2D, MEGF9, MEI1, MEIS2, MEOX1, MEP1A, MERTK, MESP1, MET, METAP1, METAP1D, METTL9, MFHAS1, MFNG, MFSD11, MGAT4A, MGAT5, MGAT5B, MGMT, MIA2, MICA,
MICAL2, MICAL3, MICALL2, MICU1, MICU2, MICU3, MIER2, MINDY1, MINPP1, MIPEP, MIPOL1, MIX23, MIXL1, MLH3, MLLT1, MLLT10, MLLT3, MLN, MLPH, MLXIPL, MMAB, MMD, MMP24, MMP9, MNX1,
MOB2, MOB3B, MOCS2, MOGAT1, MORC4, MORN4, MORN5, MOV10L1, MPC1, MPHOSPH9, MPL, MPP3, MPPED2, MPZL3, MR1, MRAS, MREG, MRGPRF, MRPL1, MRPL14, MRPL33, MRPL36, MRPL41, MRPS10, MRPS18A,
MRPS2, MRPS23, MRPS26, MRPS28, MRTFA, MRTFB, MSH2, MSH5, MSI2, MSL1, MSMB, MTA3, MTCL1, MTG2, MTHFD1L, MTHFS, MTIF3, MTMR12, MTMR14, MTMR7, MTRF1, MTTP, MTUS1, MUC17, MUC5AC,
MVB12B, MVK, MYADM, MYBPC1, MYBPC3, MYH10, MYH14, MYH6, MYH7B, MYH9, MYLK, MYO10, MYO18A, MYO18B, MYO1B, MYO1D, MYO1E, MYO1G, MYO3B, MYO5B, MYO5C, MYO7A, MYOF, MYOM3, MYPN,
MYRIP, MYT1, NAA20, NAA30, NAA38, NAALADL1, NAALADL2, NADK, NAGLU, NAGPA, NALF1, NAPB, NARF, NAV2, NAXD, NBEA, NBN, NBPF1, NBPF10, NBR1, NCAPD2, NCEH1, NCKAP5, NCOA2, NCOA3,
NCOA4, NCOA5, NCOA6, NDE1, NDRG3, NDRG4, NDST1, NDUFA11, NDUFA6, NDUFC2, NDUFS5, NEBL, NECTIN2, NEDD1, NEDD4L, NEDD9, NEK10, NEK2, NEK6, NELFCD, NELL2, NEMP1, NEURL1, NF1, NF2,
NFATC2, NFATC3, NFE2L1, NFE2L2, NFIA, NFIX, NFYA, NGEF, NHEJ1, NHERF1, NHERF2, NHLRC1, NID1, NIN, NINJ1, NINJ2, NIPAL2, NIPSNAP1, NKAP, NKD1, NKPD1, NLK, NLRC5, NMBR, NME7,
NMS, NMT1, NMT2, NOD2, NODAL, NOL10, NOS1AP, NOTCH2NLA, NOX3, NPAS1, NPAS3, NPC1, NPEPL1, NPEPPS, NPM2, NPNT, NPR3, NPY4R, NR0B2, NR1D1, NR1D2, NR2F2, NR6A1, NRAP, NRCAM,
NRL, NRP1, NRP2, NRSN1, NRSN2, NRXN3, NSD3, NSMCE1, NSUN4, NSUN6, NT5DC1, NTAN1, NTAQ1, NTN4, NUAK1, NUAK2, NUBPL, NUDCD1, NUDT13, NUDT18, NUDT19, NUDT7, NUDT9, NUP133, NUP85,
NUP93, NUPR1, NXN, NXPE3, NXPH2, OBSL1, ODAD2, ODC1, OGA, OGFR, OLA1, OPTN, OR5AU1, ORAI1, OS9, OSBP, OSBP2, OSBPL10, OSBPL1A, OSBPL2, OSBPL6, OSBPL9, OSTN, OTOP1, OTUD7B,
OVGP1, OVOL2, OXR1, P2RY14, P2RY8, P3H4, PACS1, PACSIN2, PACSIN3, PAH, PAK2, PALB2, PALLD, PANK1, PANK2, PAPOLA, PARD3, PARD3B, PARD6B, PARN, PARP12, PARP4, PAWR, PAX5, PAX7,
PBLD, PC, PCBD2, PCBP1, PCCA, PCDH15, PCED1B, PCF11, PCGF5, PCGF6, PCIF1, PCK1, PCMTD1, PCNX1, PCOLCE2, PCSK6, PCTP, PDCD2L, PDCD6IP, PDE1A, PDE4D, PDE4DIP, PDE5A, PDE8A, PDE9A,
PDGFC, PDGFRL, PDHX, PDIA3, PDK4, PDLIM1, PDLIM5, PDSS1, PDSS2, PDXDC1, PDZD7, PDZD8, PECAM1, PEDS1-UBE2V1, PELI2, PELP1, PEMT, PEPD, PER2, PERP, PEX14, PEX7, PFKFB1, PGAP3, PGC,
PGF, PGM1, PGS1, PHACTR1, PHACTR2, PHACTR3, PHB1, PHC2, PHF8, PHKB, PHLDA1, PHYH, PI4KA, PID1, PIGK, PIGL, PIGP, PIGU, PIGZ, PIH1D1, PIK3AP1, PIK3C2B, PIK3CA, PIK3CB, PIK3IP1,
PIM1, PIP4K2A, PIP5K1B, PITPNC1, PITX2, PJA2, PKD1L1, PKD2L1, PKIG, PKM, PLA2G2A, PLAT, PLCB1, PLCD3, PLCE1, PLCXD2, PLD1, PLD5, PLEKHA4, PLEKHA6, PLEKHB1, PLEKHH2, PLEKHM2, PLEKHM3, PLG,
PLK1, PLLP, PLPP1, PLPP3, PLPPR1, PLTP, PLXDC1, PLXDC2, PLXNA2, PLXNA4, PLXNB1, PLXNB2, PLXNC1, PLXND1, PMF1, PMM2, PMS1, PNKD, PNKP, PNN, PNPLA7, PNRC2, POC1A, POLB, POLE2,
POLE3, POLN, POLR1D, POLR2D, POLR2I, POLR3B, POLR3E, PON2, POP7, POR, POU2AF1, PPARD, PPARG, PPARGC1A, PPFIA1, PPFIBP1, PPFIBP2, PPM1H, PPM1K, PPP1CB, PPP1R14A, PPP1R16B, PPP1R1A, PPP1R1B, PPP1R27,
PPP1R9A, PPP2R1B, PPP2R2B, PPP2R5A, PPP2R5E, PPP3CA, PPP4R1, PPP4R2, PPP4R3B, PPP6R2, PPP6R3, PPTC7, PRDM10, PRDM16, PRDX1, PRDX3, PREP, PRG2, PRIM1, PRIM2, PRIMA1, PRKAR1B, PRKCA, PRKCE, PRKCH,
PRKCZ, PRKD1, PRKG1, PRKN, PRM3, PRMT5, PRND, PROC, PRORP, PROX1, PRPF18, PRPF6, PRPSAP1, PRR18, PRR4, PRRT1, PSAP, PSAT1, PSD3, PSMA1, PSMA3, PSMB1, PSMB2, PSMB7, PSMD1,
PSME1, PSME4, PSMF1, PSTPIP2, PTAFR, PTCH1, PTGDR2, PTK2, PTK2B, PTK7, PTP4A1, PTPN1, PTPN11, PTPN13, PTPN21, PTPN4, PTPRC, PTPRD, PTPRF, PTPRG, PTPRK, PTPRM, PTPRN2, PTPRU, PURG,
PWP1, PXN, PYGL, PYY, QDPR, QRSL1, RAB10, RAB11FIP3, RAB11FIP4, RAB23, RAB24, RAB30, RAB37, RAB3C, RAB3IL1, RAB43, RAB4A, RAB5C, RAB7A, RAB8B, RABGAP1L, RABGGTA, RAC1, RAD18, RAD21,
RAD23B, RAD51B, RAI1, RAI14, RALA, RALBP1, RALGAPA1, RALGDS, RALGPS1, RALGPS2, RALY, RAN, RANBP3, RANBP9, RANGAP1, RAP1GAP, RAP2A, RAPGEF1, RAPGEF3, RAPGEF4, RAPGEF5, RARA, RARS2, RASA1, RASSF10,
RASSF3, RASSF4, RB1CC1, RBFOX1, RBFOX2, RBKS, RBM17, RBM20, RBM23, RBM26, RBM28, RBM39, RBM47, RBMS1, RBP4, RBPJ, RBPMS, RCAN1, RCAN3, RCBTB1, RCL1, RCN1, RCOR1, RCSD1, REEP4,
REL, RELN, RERE, RETREG1, REXO4, RFFL, RFK, RFTN1, RFTN2, RFX2, RFX6, RGL1, RGN, RGS10, RGS12, RGS19, RGS7, RHBDL3, RHOBTB1, RHOBTB3, RHOH, RIC1, RIC8B, RIF1, RIGI,
RILPL1, RIMS4, RIN1, RIN2, RIN3, RIPK1, RIPOR2, RNASEH2B, RNASEH2C, RND1, RNF103, RNF125, RNF139, RNF144A, RNF144B, RNF181, RNF213, RNF24, RNF26, RNF32, RNF43, RNF44, RNF7, RNF8, RNGTT,
ROBO1, ROCK2, RORA, ROS1, RPA3, RPGR, RPGRIP1, RPH3AL, RPL13A, RPL18A, RPL23AP82, RPL7L1, RPN2, RPRD1B, RPRD2, RPS19, RPS6KA3, RPS6KA5, RPTOR, RRAGA, RRAS, RRBP1, RREB1, RRM2, RRP8,
RSF1, RSL1D1, RSRC1, RTKN, RTN4RL2, RUFY1, RUFY3, RUNX1, RUNX2, RXRA, S100A13, S100A16, S100P, S1PR2, SACK1B, SACS, SAE1, SAMD12, SAMD14, SAMD4A, SAMD8, SAMHD1, SANBR, SARS1, SARS2,
SASH3, SBDS, SBF2, SBK1, SC5D, SCAND3, SCAP, SCAPER, SCARA5, SCARB2, SCFD2, SCGB2A2, SCGN, SCHIP1, SCMH1, SCN1B, SCN9A, SCNN1A, SCNN1B, SCRIB, SCRN3, SCRT2, SDC1, SDC2, SDC4,
SDCBP2, SDK1, SDR9C7, SEBOX, SEC31A, SECISBP2, SECISBP2L, SEL1L, SELENOO, SELENOP, SEMA4G, SEMA6A, SEMA7A, SENP5, SENP7, SEPHS2, SERINC3, SERINC5, SERP2, SERPINA1, SERPINA11, SERPINA4, SERPINA5, SERPINA6, SERPINA9,
SERPINE1, SERPINF1, SERPINF2, SERTAD2, SESTD1, SETD5, SEZ6L, SF3A3, SFI1, SFPQ, SFRP1, SFXN2, SFXN4, SFXN5, SGCE, SGK2, SGK3, SGMS1, SGPP1, SH2D4A, SH3BP4, SH3PXD2A, SH3PXD2B, SH3RF1, SH3TC1,
SH3YL1, SHB, SHROOM1, SHROOM3, SIAH2, SIK2, SIK3, SIRPG, SIRT4, SIRT5, SIX1, SKI, SKP2, SLA2, SLC10A1, SLC12A6, SLC13A3, SLC16A10, SLC16A12, SLC16A3, SLC16A5, SLC16A9, SLC17A2, SLC1A2, SLC20A2,
SLC22A1, SLC22A11, SLC22A2, SLC22A23, SLC22A25, SLC22A3, SLC22A7, SLC22A9, SLC23A2, SLC24A3, SLC25A12, SLC25A13, SLC25A21, SLC25A26, SLC25A33, SLC25A36, SLC25A45, SLC26A5, SLC29A3, SLC2A2, SLC2A4, SLC2A8, SLC2A9, SLC35B4, SLC35C1,
SLC35H1, SLC38A2, SLC38A3, SLC38A4, SLC39A11, SLC39A14, SLC39A7, SLC3A2, SLC41A3, SLC43A1, SLC44A1, SLC44A2, SLC44A3, SLC44A4, SLC45A4, SLC47A1, SLC4A5, SLC5A10, SLC66A2, SLC66A3, SLC67A2, SLC6A11, SLC6A12, SLC6A9, SLC7A7,
SLC7A8, SLC8A1, SLC9A8, SLCO1A2, SLCO2A1, SLCO2B1, SLCO4A1, SLIT1, SLIT3, SLX4, SMAD3, SMAD4, SMAP2, SMARCA1, SMC1A, SMC3, SMG1, SMG6, SMOC1, SMTN, SMURF2, SMYD3, SNAP25, SNAPC5, SNED1,
SNRNP35, SNRNP40, SNRPB, SNRPN, SNTA1, SNTB1, SNX14, SNX16, SNX24, SNX25, SNX27, SNX29, SNX30, SNX5, SNX6, SOBP, SOCS2, SOCS5, SORBS1, SORBS2, SORBS3, SORL1, SORT1, SOWAHB, SOX12,
SOX13, SOX5, SOX6, SOX9, SP140L, SP5, SPAG9, SPATA13, SPATA2, SPATC1, SPECC1L, SPG11, SPINK1, SPINT1, SPIRE2, SPNS3, SPOCK2, SPOCK3, SPPL2A, SPPL3, SPRED2, SPRY1, SPSB1, SPTBN1, SPTBN2,
SPTLC3, SQOR, SQSTM1, SRBD1, SRC, SRCAP, SRCIN1, SRD5A2, SREK1, SRF, SRGAP1, SRGAP3, SRP14, SRPK1, SRRM3, SRSF4, SRSF6, SSH2, ST18, ST3GAL1, ST3GAL3, ST6GAL1, ST6GALNAC1, ST6GALNAC2, ST7,
STAB2, STAG1, STAM, STAM2, STAMBP, STARD10, STARD13, STARD7, STAT1, STAT6, STEAP3, STIL, STIM1, STIMATE, STK16, STK17B, STK24, STK3, STK38, STK4, STMN1, STOM, STOX1, STRBP, STRIP1,
STRN, STRN3, STX10, STX16, STX18, STX3, STX5, STX8, STXBP6, SUCLG2, SUFU, SULF1, SULT1C4, SULT2B1, SULT4A1, SULT6B1, SUN1, SUPT16H, SUPT3H, SUPT4H1, SUSD1, SUSD6, SVIL, SYBU, SYCP2L,
SYDE2, SYN3, SYNE1, SYNE2, SYNGR3, SYNJ2, SYNPO, SYT1, SYT15, SYT2, SYTL3, TACC2, TACR1, TACR3, TAF12, TAF1B, TAF1D, TAF2, TAF3, TANC1, TANGO6, TANK, TASP1, TBC1D1, TBC1D14,
TBC1D15, TBC1D16, TBC1D20, TBC1D22A, TBC1D4, TBC1D5, TBC1D8, TBC1D9, TBCD, TBCE, TBCEL, TBCK, TBL1X, TBX15, TBX2, TBX3, TBX4, TBXAS1, TCF12, TCF7L2, TCN1, TDRD7, TEAD1, TEAD3, TECPR2,
TECTB, TEF, TEKT5, TENM1, TENM2, TENT4B, TEP1, TESC, TET1, TET3, TEX14, TEX2, TF, TFAP2E, TFF3, TFPI, TGFA, TGFBI, TGFBR2, TGFBRAP1, TGIF1, TGM1, TGM2, TGOLN2, THADA,
THBS4, THPO, THRA, THRAP3, THSD4, THUMPD3, THYN1, TIA1, TIGD2, TIMM13, TIMM23, TINAGL1, TIPARP, TJP1, TJP2, TK1, TK2, TLCD4, TLE1, TLE3, TLE4, TLE5, TLK1, TLN2, TLX1NB,
TM4SF1, TM4SF19, TM9SF3, TMC5, TMC7, TMCC1, TMCO4, TMED9, TMEM105, TMEM123, TMEM127, TMEM131, TMEM131L, TMEM135, TMEM140, TMEM164, TMEM167B, TMEM175, TMEM178A, TMEM181, TMEM182, TMEM37, TMEM45B, TMEM51, TMEM53,
TMEM59, TMEM87A, TMEM94, TMEM98, TMPRSS3, TNFAIP3, TNFAIP8, TNFRSF19, TNFRSF8, TNFSF8, TNIK, TNIP2, TNKS, TNNT2, TNP2, TNRC18, TNRC6A, TNRC6B, TNS2, TNS3, TOM1, TOM1L1, TOMM20L, TOMM70, TOP2A,
TOX, TOX3, TP53INP2, TPCN1, TPH2, TPRG1L, TPST1, TRAF3, TRAK1, TRAM1, TRAM2, TRAP1, TRAPPC12, TRAPPC9, TRIB1, TRIB3, TRIM24, TRIM26, TRIM33, TRIM40, TRIM42, TRIM44, TRIM6-TRIM34, TRIM71, TRIM9,
TRIO, TRPM8, TSC22D1, TSEN54, TSG101, TSGA10, TSGA10IP, TSHZ1, TSHZ2, TSKU, TSNARE1, TSPAN15, TSPAN8, TTBK1, TTC39C, TTC6, TTC7A, TTC9B, TTI1, TTLL2, TTLL4, TTLL5, TTLL9, TUBA1C, TUBGCP2,
TUBGCP6, TUFT1, TULP4, TUT1, TXLNA, TXN, TXNDC12, TXNDC5, TXNIP, TXNRD2, TYRO3, TYW1, UAP1, UBAC1, UBALD2, UBAP2, UBASH3B, UBC, UBE2D3, UBE2E1, UBE2V1, UBE4B, UBL7, UBR1, UBR5,
UBXN1, UCKL1, UCP2, UCP3, UGDH, UGGT1, UGT1A8, UGT2A3, UGT2B10, UGT2B11, ULBP2, ULK1, ULK4, UNC13D, UNC5B, UNC5CL, UNC93A, UPB1, UPF2, UPP2, UQCC1, UROC1, UROS, USF3, USP13,
USP18, USP24, USP25, USP31, USP33, USP34, USP39, USP43, USP48, USP49, USP53, USP7, UST, UTRN, UVRAG, VAC14, VAT1L, VAV2, VAV3, VAX2, VCAM1, VDAC1, VEGFB, VEZF1, VIL1,
VILL, VIP, VKORC1, VMP1, VNN3P, VPREB1, VPS13A, VPS13B, VPS13D, VPS26C, VPS37C, VPS54, VPS8, VRK1, VSNL1, VTI1A, VWA1, VWA3B, VWA8, WAC, WAPL, WASF2, WASHC3, WASL, WBP1,
WDFY1, WDR1, WDR20, WDR37, WDR46, WDR48, WDR70, WEE1, WIPF3, WNK4, WNT3, WSB2, WWC2, WWC3, WWOX, WWP2, WWTR1, XBP1, XG, XPA, XPR1, XRCC4, XRCC5, XRN1, XRN2,
XRRA1, XTBD1, XYLT1, YBX1, YIPF4, YLPM1, YPEL2, YPEL4, YTHDC1, YTHDF1, ZBTB14, ZBTB17, ZBTB2, ZBTB20, ZBTB25, ZBTB39, ZBTB40, ZBTB48, ZC3H12A, ZC3H14, ZC3H18, ZC3H3, ZC3H4, ZC3H6, ZC3H7A,
ZC3H7B, ZC3HAV1, ZCCHC24, ZCCHC8, ZDHHC14, ZDHHC15, ZDHHC18, ZDHHC7, ZDHHC8, ZEB2, ZFAND2A, ZFAND3, ZFAND5, ZFAT, ZFHX3, ZFP30, ZFP36, ZFP36L2, ZFPM1, ZFYVE27, ZGPAT, ZKSCAN1, ZKSCAN3, ZMAT5, ZMIZ1,
ZMYND8, ZNF121, ZNF141, ZNF143, ZNF148, ZNF181, ZNF182, ZNF217, ZNF250, ZNF282, ZNF3, ZNF318, ZNF321P, ZNF329, ZNF334, ZNF362, ZNF385B, ZNF407, ZNF440, ZNF490, ZNF503, ZNF507, ZNF532, ZNF552, ZNF585A,
ZNF585B, ZNF608, ZNF609, ZNF638, ZNF644, ZNF700, ZNF710, ZNF718, ZNF771, ZNF792, ZNFX1, ZNHIT2, ZNRF1, ZNRF3, ZRANB3, ZSCAN31, ZSCAN32, ZSWIM5, ZSWIM8
